# abdominal tuberculosis

Organism: Homo sapiens
Source: Harmonizome dataset DISEASES Text-mining Gene-Disease Association Evidence Scores
Set type: disease
Association: gene-disease associations from automated text-mining of biomedical literature
Measurement: association by text-mining

An extrapulmonary tuberculosis that is located_in gastrointestinal tract, located_in peritoneum, located_in omentum, located_in mesentery, located_in liver, located_in spleen or located_in pancreas. (Human Disease Ontology, DOID_0050599)

Genes (45):
TBP ADA ALB AQP10 ABCB8 OR2H2 JTB PSMB9 ABCF2 HSF2 CD53 ALPG ALPP ALPL SMUG1 CRP CD4 TADA1 IL12RB1 ALAS1 ABCA3 HGS FLNA MCRIP2 NCR3
IL23A NOD2 CD79A PLA2G4A ABCC4 ABCC6 SDC1 IL2RA HPSE IL2 GGT1 TNFRSF1B KRT19 GRP S100A9 ABCA1 F2 THY1 FBXL20 GOT1
